MAGEA8-AS1
Homo sapiens, Enrichr library lncHUB lncRNA Co-Expression

Set type: genes whose expression correlates most with the named gene across public RNA-seq samples
Resource: https://amp.pharm.mssm.edu/lnchub/

Genes (100):
ACVR2B, ARFGEF1, BRAP, C17orf58, CACNB3, CCT8, CIP2A, COIL, CSRNP2, DCAF13, DCAF4L2, DENR, EOLA1, EOLA2, ERCC6L, ERVW-1, FANCD2, FANCD2OS, FKBP4, G2E3, GTF2E1, GTSF1, HCAR1, HDGFL1, HIC2,
HMGN1, HSFX3, HSFX4, INTS8, KNOP1, KPNA2, MAGEA10, MAGEA8, MAGEA9, MAGEA9B, MAGEB1, MAGEB2, MAGEB6B, MIS18A, MKRN1, MPHOSPH10, MSH2, MSH6, MTNAP1, MYBL2, NEK2, NLRP9, NOL11, NR6A1, OR4N4,
PHF13, PHTF2, PPM1N, PSMD12, RAD51, RAMACL, RBM46, RBMXL2, RCC2, REDIC1, RNF17, RNF2, SALL4, SMARCD2, SOCS4, SUDS3, SUPT16H, TBPL2, TCL1B, TDP1, TFAP2C, TIMELESS, TLK2, TPTE, TRIM28,
TUBB8, UNG, VRTN, WDHD1, WDR62, ZBTB39, ZNF134, ZNF138, ZNF146, ZNF200, ZNF217, ZNF28, ZNF329, ZNF492, ZNF525, ZNF530, ZNF552, ZNF607, ZNF638, ZNF681, ZNF716, ZNF729, ZNF732, ZNF766, ZNF98
